# decreased protein localization to nucleus during mitotic interphase

Organism: Schizosaccharomyces pombe
Source: PomBase single-locus phenotype annotations

A cell phenotype observed in the vegetative growth phase of the life cycle in which the localization of a protein to the nucleus is decreased during interphase of the mitotic cell cycle.

Genes whose perturbation gives this phenotype (3):
- ago1 (argonaute): ago1-NT (partial_amino_acid_deletion, Overexpression, microscopy) PMID:17043360
- klp9 (kinesin-6 family microtubule motor protein Klp9): klp9-delta38C (partial_amino_acid_deletion, Not assayed or wild type, microscopy) PMID:28178520
- sty1 (mitogen-activated protein kinase Sty1): sty1+ (wild_type, Overexpression, microscopy) PMID:29065217

Identifier: FYPO:0006642
Synonyms: decreased protein localisation to nucleus during mitotic interphase; decreased protein localization to nucleus during interphase during vegetative growth; decreased protein localization to nucleus during interphase of mitotic cell cycle; reduced protein localization to nucleus during mitotic interphase
Parent terms: is a decreased protein localization to nucleus during vegetative growth; is a abnormal protein localization to nuclear periphery
